# pronephros development

Organism: Homo sapiens
Source: Gene Ontology annotations
Aspect: biological process
Evidence codes: IBA biological aspect of ancestor; IEA electronic annotation; IMP mutant phenotype; ISS sequence or structural similarity

The process whose specific outcome is the progression of the pronephros over time, from its formation to the mature structure. In mammals, the pronephros is the first of the three embryonic kidneys to be established and exists only transiently. In lower vertebrates such as fish and amphibia, the pronephros is the fully functional embryonic kidney and is indispensable for larval life.

Genes annotated directly (7):
- CEP290 (centrosomal protein 290): involved in, ISS PMID:16682973
- HNF1B (HNF1 homeobox B): involved in, IMP PMID:15355349
- LHX1 (LIM homeobox 1): involved in, IEA
- OSR1 (odd-skipped related transcription factor 1): involved in, IMP PMID:21281489; IBA
- OSR2 (odd-skipped related transciption factor 2): involved in, IBA
- PAX2 (paired box 2): involved in, ISS
- PAX8 (paired box 8): involved in, ISS; IEA

Further genes annotated to more specific terms (1):
SEC61A1

Identifier: GO:0048793
Synonyms: pronephric kidney development
Parent terms: is a kidney development
Child terms with annotated genes: pronephric field specification (2); pronephric nephron development (2); pronephros morphogenesis (1)
